Organism: Homo sapiens
Source: CellMarker 2.0
Tissue: Peripheral blood
Condition: normal

Marker genes (5):
- CD27 (CD27 molecule): experiment (PMID 24119592)
- CD4 (CD4 molecule): experiment (PMID 24119592)
- CD45RA: experiment (PMID 24119592)
- CD8A (CD8 subunit alpha): reported as CD8; experiment (PMID 24119592)
- SELL (selectin L): reported as CD62L; experiment (PMID 24119592)

Cell type: Effector T cell, Peripheral blood
Cell Ontology: CL:0000911
Papers: Accumulation of effector memory CD8+ T cells in nasal polyps. American journal of rhinology & allergy 2013 (PMID 24119592)
